Organism: Homo sapiens
Source: singleCellBase
Tissue: Lung

Markers, PMID 33142113 (1):
- AQP5 (aquaporin 5)

Cell type: Uninfected hat2, Lung
Papers: Three-Dimensional Human Alveolar Stem Cell Culture Models Reveal Infection Response to SARS-CoV-2
